Organism: Sus scrofa
Source: Gene Ontology annotations
Aspect: molecular function
Evidence codes: IEA electronic annotation

Genes annotated directly (3):
- ACVR2A: enables, IEA
- BMPR1B: enables, IEA
- HJV (hemojuvelin BMP co-receptor): contributes to, IEA

GO term: BMP receptor activity
Combining with a member of the bone morphogenetic protein (BMP) family, and transmitting a signal across the plasma membrane to initiate a change in cell activity.
Identifier: GO:0098821
Parent terms: is a transmembrane receptor protein serine/threonine kinase activity
